# positive regulation of termination of RNA polymerase II transcription, poly(A)-coupled

Organism: Mus musculus
Source: Gene Ontology annotations
Aspect: biological process
Evidence codes: IBA biological aspect of ancestor; IEA electronic annotation; ISO sequence orthology; ISS sequence or structural similarity

Any process that activates or increases the frequency, rate or extent of termination of RNA polymerase II transcription, poly(A)-coupled.

Genes annotated directly (4):
- Ppp1r10 (protein phosphatase 1, regulatory subunit 10): involved in, ISS; IEA; ISO
- Prr3 (proline-rich polypeptide 3): involved in, IBA
- Ppp1ca (protein phosphatase 1 catalytic subunit alpha): involved in, IEA; ISO
- Setx (senataxin): involved in, ISS; IEA; ISO

Identifier: GO:2000806
Parent terms: is a positive regulation of termination of RNA polymerase II transcription; is a regulation of termination of RNA polymerase II transcription, poly(A)-coupled
Regulates: positively regulates termination of RNA polymerase II transcription, poly(A)-coupled
